protein binding (part 2 of 4)
Escherichia coli K-12, Gene Ontology annotations

Binding to a protein.

Identifier: GO:0005515
Synonyms: protein amino acid binding
Parent terms: is a binding
Child terms with annotated genes: cytoskeletal protein binding (2); transcription factor binding (4); enzyme binding (35); protein domain specific binding (14); heat shock protein binding (5); GTPase activating protein binding (1); identical protein binding (726); transmembrane transporter binding (2); antisigma factor binding (2); virion binding (2); protein dimerization activity (332); protein-folding chaperone binding (11); phosphoprotein binding (1); preprotein binding (3); modification-dependent protein binding (1); exogenous protein binding (2)
Aspect: molecular function
Further genes annotated only to more specific terms: 413
Evidence codes: IDA direct assay; IGI genetic interaction; IMP mutant phenotype; IPI physical interaction; TAS traceable author statement

Genes annotated directly, continued:
- fixA (putative electron transfer flavoprotein FixA): enables, IPI with ybhF PMID:24561554
- fixB: enables, IPI with malT PMID:15690043; IPI with malT PMID:24561554; IPI with gss PMID:24561554
- fixX: enables, IPI with aroB PMID:24561554; IPI with clpA PMID:24561554; IPI with ybdL PMID:24561554
- fkpB: enables, IPI with rplS, rplA, rpsP, rpsB PMID:22735173
- fldA: enables, IPI with recX PMID:24561554; IPI with UniProtKB:P76066 PMID:24561554
- flgK: enables, IPI with flgN PMID:16606699; IPI with flgN PMID:19834901; IPI with flgN PMID:24561554
- flgM: enables, IPI with fliA PMID:16606699; IPI with fliA PMID:19834901; IPI with fliA PMID:24561554
- flgN: enables, IPI with flgK PMID:16606699; IPI with flgK PMID:19834901; IPI with flgK PMID:24561554
- flhA: enables, IPI with fliF PMID:21244534
- fliA: enables, IPI with flgM PMID:16606699; IPI with flgM PMID:19834901; IPI with flgM PMID:24561554
- fliC: enables, IPI with UniProtKB:Q29XT7 PMID:19060885
- fliD: enables, IPI with fliT PMID:19834901; IPI with fliT PMID:24561554
- fliF: enables, IPI with fliG PMID:19834901; IPI with fliG, flhA PMID:21244534; IPI with fliG PMID:24561554; IPI with fliG PMID:24627523; 1 more
- fliG: enables, IPI with fliM PMID:17085573; IPI with fliM PMID:19834901; IPI with fliF PMID:19834901; IPI with ycgR PMID:20346719; 8 more
- fliJ: enables, IPI with malT PMID:15690043; IPI with malT PMID:24561554
- fliM: enables, IPI with cheY PMID:12232047; IPI with fliG PMID:19834901; IPI with fliN PMID:19834901; IPI with ycgR PMID:20346719; 7 more
- fliN: enables, IPI with fliM PMID:19834901; IPI with fliM PMID:24561554; IPI with fliM PMID:24627523; IPI with fliM PMID:8604139
- fliT: enables, IPI with fliD PMID:10320579; IPI with fliD PMID:19834901; IPI with fliD PMID:24561554
- flxA: enables, IPI with ispA PMID:15690043; IPI with folA PMID:24561554; IPI with murC PMID:24561554; IPI with ispA PMID:24561554; 1 more
- focA: enables, IPI with pflB PMID:24887098; IPI with tdcE PMID:28955877
- folA: enables, IPI with flxA PMID:24561554
- frdA: enables, IPI with frdB PMID:11850430; IPI with ydcZ PMID:15690043; IPI with frdB PMID:16858726; IPI with frdB PMID:17137328; 1 more
- frdB: enables, IPI with frdA PMID:11850430; IPI with frdA PMID:16858726; IPI with frdA PMID:17137328; IPI with ompW PMID:17137328; 2 more
- fre: enables, IPI with msrQ PMID:28028176
- frlD: enables, IPI with rpe PMID:15690043; IPI with trg PMID:24561554; IPI with rpe PMID:24561554
- frlR: enables, IPI with topB PMID:15690043
- frr: enables, IPI with rplK PMID:22902368; IPI with rplK PMID:24561554; IPI with ycfP PMID:24561554; IPI with raiA PMID:24561554; 1 more
- frsA: enables, IPI with crr PMID:15169777
- fruA: enables, IPI with mtlA, nagE, treB, fruB PMID:31751341
- fruB: enables, IPI with mtlA, nagE, fruA PMID:31751341
- fryA: enables, IPI with aceE PMID:15690043
- ftp: enables, IPI with rseC, rsxB PMID:35344189
- ftsA: enables, IPI with mreB (occurs in cell septum) PMID:15690043; IPI with yhhA PMID:15690043; IPI with ftsZ (occurs in plasma membrane) PMID:15774864; IPI with ftsN (occurs in plasma membrane) PMID:15774864; 10 more
- ftsB: enables, IPI with ftsQ (occurs in plasma membrane) PMID:15165235; IPI with ftsQ, ftsL PMID:15165235; IPI with ftsL (occurs in plasma membrane) PMID:15165235; IPI with ftsQ (occurs in plasma membrane) PMID:15774864; 9 more
- ftsE: enables, IPI with ftsX PMID:10048040; IPI with ftsZ PMID:17307852
- ftsH: enables, IPI with hflC PMID:15690043; IPI with qmcA PMID:16573693; IPI with UniProtKB:P03044 PMID:17890311; IPI with hflC PMID:18387365; 5 more
- ftsI: enables, IPI with ftsQ (occurs in plasma membrane) PMID:15774864; IPI with ftsW (occurs in plasma membrane) PMID:15774864; IPI with ftsL (occurs in plasma membrane) PMID:15774864; IPI with ftsN (occurs in plasma membrane) PMID:15774864; 15 more
- ftsK (cell division DNA translocase FtsK): enables, IPI with aceE PMID:15690043; IPI with ftsQ PMID:17185541; IPI with ftsQ, ftsZ, ftsI, ftsL PMID:18759781
- ftsL: enables, IPI with ftsQ (occurs in plasma membrane) PMID:15165235; IPI with ftsQ, ftsB PMID:15165235; IPI with ftsB (occurs in plasma membrane) PMID:15165235; IPI with ftsQ (occurs in plasma membrane) PMID:15774864; 16 more
- ftsN: enables, IPI with ftsQ (occurs in plasma membrane) PMID:15774864; IPI with ftsW (occurs in plasma membrane) PMID:15774864; IPI with ftsA (occurs in plasma membrane) PMID:15774864; IPI with ftsI (occurs in plasma membrane) PMID:15774864; 13 more
- ftsQ: enables, IPI with ftsB (occurs in plasma membrane) PMID:15165235; IPI with ftsL (occurs in plasma membrane) PMID:15165235; IPI with ftsB (occurs in plasma membrane) PMID:15774864; IPI with ftsI (occurs in plasma membrane) PMID:15774864; 21 more
- ftsW: enables, IDA PMID:14663069; IPI with ftsI (occurs in plasma membrane) PMID:15774864; IPI with ftsI, ftsN PMID:15774864; IPI with ftsN (occurs in plasma membrane) PMID:15774864; 8 more
- ftsX: enables, IPI with ftsE PMID:10048040; IPI with envC PMID:22006326
- ftsY: enables, IPI with ffh PMID:15383838; IPI with ffh PMID:19172744; IPI with ffh PMID:19174514; IPI with ffh PMID:20385832; 1 more
- ftsZ: enables, IPI with zipA PMID:10209756; IPI with zipA PMID:10880432; IPI with mreB (occurs in cell septum) PMID:15690043; IPI with ftsA (occurs in plasma membrane) PMID:15774864; 23 more
- fumB: enables, IPI with dcuB PMID:36044995
- gadA: enables, IPI with UniProtKB:P0A925 PMID:21697552
- gadB: enables, IPI with yadG PMID:15690043
- galE: enables, IPI with yjjW PMID:24561554
- galR: enables, IPI with galS PMID:19007420; IPI with galS PMID:24561554
- galS (DNA-binding transcriptional dual regulator GalS): enables, IPI with galR PMID:19007420; IPI with galR PMID:24561554
- gapA: enables, IPI with cheZ PMID:15690043
- gatY: enables, IPI with groL PMID:10647006
- gcd: enables, IPI with ycfH PMID:15690043; IPI with csdA PMID:15690043
- ghrB: enables, IPI with pgm PMID:15690043
- glcC: enables, IPI with hemL PMID:24561554
- glf: enables, IPI with tdcD PMID:15690043
- glgP: enables, IPI with ptsH PMID:9334229
- glmS (L-glutamine--D-fructose-6-phosphate aminotransferase): enables, IPI with ispE PMID:15690043; IPI with ynbD PMID:15690043; IPI with ynbD PMID:24561554
- glmU: enables, IPI with rpsB PMID:15690043
- glnD (protein-PII uridylyltransferase/uridylyl-removing enzyme): enables, IPI with glnB PMID:15150219; IPI with glnK PMID:15150219; IPI with glnB PMID:24561554; IPI with glnK PMID:24561554
- glnG: enables, IPI with glnL PMID:12838411; IPI with evgA PMID:24561554; IPI with glnL PMID:24561554
- glnL: enables, IPI with glnB PMID:12838411; IPI with glnK PMID:12838411; IPI with glnG PMID:12838411; IPI with glnB PMID:15150219; 5 more
- gloA: enables, IPI with dnaK PMID:15690043
- glpA: enables, IPI with glpC PMID:6792201
- glpD: enables, IPI with dam PMID:15690043; IPI with dam PMID:19402753; IPI with azuC PMID:35239434
- glpK: enables, IPI with yqjD PMID:21697552; IPI with crr PMID:2985549
- glrK: enables, IPI with qseG PMID:30040820; IPI with rapZ PMID:32065419
- gltA: enables, IPI with yegS PMID:19402753; IPI with yegS PMID:24561554
- gltB (glutamate synthase subunit GltB): enables, IPI with gltD PMID:15690043; IPI with gltD PMID:16606699
- gltD: enables, IPI with gltB PMID:15690043; IPI with gltB PMID:16606699
- gltX: enables, IPI with ydfR PMID:15690043
- glyA: enables, IPI with pta PMID:21697552
- glyQ: enables, IPI with glyS PMID:24561554; IPI with glyS PMID:24627523
- glyS: enables, IPI with glyQ PMID:24561554; IPI with glyQ PMID:24627523
- grcA: enables, IPI with slyD PMID:15690043; IPI with slyD PMID:19402753
- groL: enables, IPI with groS PMID:10077571; IPI with groS PMID:11779463; IPI with uspG PMID:12071968; IPI with groS PMID:14517228; 54 more
- groS: enables, IPI with groL PMID:10077571; IPI with groL PMID:11779463; IPI with groL PMID:14517228; IPI with groL PMID:15313620; 12 more
- grpE: enables, IPI with groL PMID:15690043; IPI with dnaK PMID:15690043; IPI with mntH PMID:15690043; IPI with dnaK PMID:16606699; 6 more
- grxD: enables, IPI with bolA PMID:15690043; IPI with csdE PMID:20734996; IPI with sufE PMID:20936830; IPI with bolA PMID:21899261; 3 more
- gsk: enables, IPI with ybhK PMID:15690043; IPI with ybhK PMID:24561554
- gspE: enables, IPI with rplB PMID:16606699; IPI with rplB PMID:24561554
- gspH: enables, IPI with paaX PMID:24561554
- gss: enables, IPI with rho PMID:15690043; IPI with rho PMID:24561554; IPI with fixB PMID:24561554
- gstB: enables, IPI with hisB PMID:24561554
- guaC: enables, IPI with pepP PMID:15690043; IPI with pepD PMID:15690043; IPI with dhaK PMID:15690043; IPI with pepD PMID:24561554
- gyrA: enables, IPI with gyrB (occurs in cytoplasm) PMID:15690043; IPI with UniProtKB:P62554 PMID:19647513
- gyrB: enables, IPI with gyrA (occurs in cytoplasm) PMID:15690043; IPI with yacG PMID:18586829
- H-NS: enables, IPI with stpA PMID:15690043; IPI with cnu PMID:15690043; IPI with stpA PMID:16606699; IPI with hha PMID:21600204; 2 more
- hcaD: enables, IPI with nikR PMID:24561554
- hchA: enables, IPI with asnC PMID:16606699; IPI with asnC PMID:24561554
- hcp: enables, IPI with oxyR PMID:29358078
- hcxA: enables, IPI with yeiW PMID:24561554
- hda: enables, IPI with dnaN PMID:15150238; IPI with dnaN PMID:15690043; IPI with dnaA PMID:21708944; IPI with dnaN PMID:21708944; 2 more
- helD: enables, IPI with tufA PMID:15690043; IPI with cyaA PMID:24561554
- hemA (glutamyl-tRNA reductase): enables, IPI with hemL PMID:15757895
- hemG: enables, IPI with frdA PMID:20484676
- hemL: enables, IPI with hemA PMID:15757895; IPI with glcC PMID:24561554
- hemX: enables, IPI with yhcB PMID:33895137
- hflC: enables, IPI with ftsH PMID:15690043; IPI with hflK PMID:16834335; IPI with ftsH PMID:18387365; IPI with ftsH PMID:20599668; 1 more
- hflD: enables, IPI with UniProtKB:P03042 PMID:11278968
- hflK: enables, IPI with hflC PMID:16834335; IPI with ftsH PMID:18387365; IPI with ftsH PMID:20599668; IPI with ftsH PMID:8947034
- hfq: enables, IPI with rho PMID:15690043; IPI with rho PMID:21673658
- hha: enables, IPI with hns PMID:10778755; IPI with hns PMID:21600204
- hicA: enables, IPI with hicB PMID:31495532
- hicB: enables, IPI with hicA PMID:31495532
- higA: enables, IPI with higB PMID:24561554; IPI with higB PMID:27601326
- higB (ribosome-dependent mRNA interferase toxin HigB): enables, IPI with higA PMID:24561554; IPI with higA PMID:27601326
- hipA (serine/threonine-protein kinase toxin HipA): enables, IPI with bluR PMID:15690043; IPI with hipB PMID:19622872; IPI with hipB PMID:26222023; IPI with hipB PMID:8021189
- hipB: enables, IPI with hipA PMID:19622872; IPI with hipA PMID:26222023; IPI with hipA PMID:8021189
- hisB: enables, IPI with gstB PMID:24561554
- hisF: enables, IPI with hisH PMID:8494895
- hisH (imidazole glycerol phosphate synthase subunit HisH): enables, IPI with hisF PMID:8494895
- holA: enables, IPI with dnaX PMID:11078742; IPI with dnaX PMID:11101526; IPI with holB PMID:11101526; IPI with dnaX PMID:11463787; 26 more
- holB: enables, IPI with dnaX PMID:11078742; IPI with holA PMID:11101526; IPI with dnaX PMID:11463787; IPI with holA PMID:11518714; 21 more
- holC: enables, IPI with dnaX (occurs in DNA polymerase III, clamp loader complex; occurs in DNA polymerase III complex; occurs in replisome) PMID:11078742; IPI with dnaX (occurs in DNA polymerase III, clamp loader complex; occurs in DNA polymerase III complex; occurs in replisome) PMID:11463787; IPI with holB PMID:11606586; IPI with holD PMID:11606586; 22 more
- holD: enables, IPI with dnaX (occurs in DNA polymerase III, clamp loader complex; occurs in DNA polymerase III complex; occurs in replisome) PMID:11078742; IPI with dnaX (occurs in DNA polymerase III, clamp loader complex; occurs in DNA polymerase III complex; occurs in replisome) PMID:11463787; IPI with holC PMID:11606586; IPI with holC PMID:14717711; 22 more
- holE: enables, IPI with dnaQ (occurs in DNA polymerase III, proofreading complex; occurs in replisome) PMID:11955076; IPI with dnaQ (occurs in DNA polymerase III, proofreading complex; occurs in replisome) PMID:15690043; IPI with dnaQ (occurs in DNA polymerase III, proofreading complex; occurs in replisome) PMID:17109382; IPI with dnaQ (occurs in DNA polymerase III, proofreading complex; occurs in replisome) PMID:18663010; 2 more
- hpf: enables, IPI with dnaN PMID:15690043
- hprR: enables, IPI with ynbC PMID:15690043
- hprS: enables, IPI with cas1 PMID:24561554
- hscA: enables, IPI with hscB, UniProtKB:P0A9R9, iscU PMID:11983079; IPI with iscU PMID:12871959; IPI with hscB PMID:15485839; IPI with EcoCyc:BIOTIN-SYN-CPLX PMID:19821612
- hscB: enables, IPI with iscU PMID:10869428; IPI with hscA, iscU PMID:11983079; IPI with pepD PMID:16606699; IPI with iscS PMID:27730125
- hscC: enables, IPI with rpoD PMID:12059959; IPI with pdeK PMID:15690043; IPI with pdeK PMID:19402753
- hsdM: enables, IPI with ung PMID:15690043; IPI with ung PMID:19402753
- hslR: enables, IPI with rpsB PMID:15690043; IPI with mliC PMID:15690043; IPI with malT PMID:24561554; IPI with mliC PMID:24561554; 1 more
- hslU (ATPase component of the HslVU protease): enables, IPI with hslV PMID:10693812; IPI with hslV PMID:11250202; IPI with hslV PMID:12670962; IPI with sulA PMID:12670962; 5 more
- hslV: enables, IPI with hslU PMID:10693812; IPI with hslU PMID:11250202; IPI with hslU PMID:12670962; IPI with hslU PMID:15690043; 2 more
- Hsp33: enables, IPI with tufA PMID:15690043; IPI with tufA PMID:23148222
- htpG: enables, IPI with rpoC PMID:15690043; IPI with zapC PMID:15690043; IPI with cdgI PMID:15690043; IPI with dnaK PMID:16606699; 7 more
- htrE: enables, IPI with leuS PMID:15690043; IPI with leuS PMID:24561554
- hupA: enables, IPI with hupB PMID:12875839; IPI with hupB PMID:15690043; IPI with hupB PMID:17360520; IPI with dnaA PMID:18179598; 2 more
- hupB: enables, IPI with hupA PMID:12875839; IPI with hupA PMID:15690043; IPI with hupA PMID:17360520
- hyaA: enables, IPI with hyaE PMID:12914940; IDA PMID:22431599; IPI with hyaB PMID:22431599; IDA PMID:23260654; 1 more
- hyaB: enables, IDA PMID:22431599; IPI with hyaA PMID:22431599; IPI with hyaD PMID:24561554; IPI with hyaA PMID:26619250
- hyaC: enables, IDA PMID:23260654
- hyaD: enables, IPI with ileS PMID:15690043; IPI with ileS PMID:24561554; IPI with hyaB PMID:24561554
- hybC: enables, IPI with hybG PMID:16412426; IPI with hybG PMID:19402753
- hybD: enables, IPI with hybC PMID:31611859
- hybE (hydrogenase 2-specific chaperone): enables, IPI with hybO PMID:15690043; IPI with hybO PMID:16412426; IPI with hybO PMID:19151138; IPI with hybO PMID:20974141; 1 more
- hybG: enables, IPI with hybC PMID:11292801; IPI with hyaB PMID:16412426; IPI with hybC PMID:16412426; IPI with hypD PMID:16412426; 7 more
- hybO: enables, IPI with hybE PMID:15690043; IPI with hybE PMID:16412426; IPI with hybE PMID:19151138; IPI with hybE PMID:20974141; 1 more
- hycE: enables, IPI with slyD PMID:21185288; IPI with hypA PMID:22016389; IPI with slyD PMID:22016389
- hycG: enables, IPI with metN PMID:15690043; IPI with lpoA PMID:15690043; IPI with mntR PMID:22841565; IPI with metN PMID:22841565; 3 more
- hycI: enables, IPI with aceE PMID:15690043
- hydN: enables, IPI with hycB, hycF, aegA, ysaA PMID:29942290
- hyfB: enables, IPI with ychJ PMID:15690043
- hyfG: enables, IPI with groL PMID:15690043; IPI with groL PMID:16606699
- hypA: enables, IPI with hypB PMID:15995183; IPI with slyD PMID:22016389; IPI with hypB PMID:22016389; IPI with hycE PMID:22016389; 1 more
- hypB: enables, IPI with slyD PMID:15569666; IPI with slyD PMID:15690043; IPI with hypA PMID:15995183; IPI with slyD PMID:16412426; 5 more
- hypC: enables, IPI with hypD PMID:12441107; IPI with lysS PMID:15690043; IPI with lysS PMID:19402753; IPI with hycE PMID:9485446
- hypD: enables, IPI with hypC PMID:15504408; IPI with hybG PMID:16412426; IPI with hypE PMID:16412426; IPI with hybG PMID:24561554
- hypE (carbamoyl dehydratase HypE): enables, IPI with hypF PMID:15291820; IPI with hypD PMID:16412426; IPI with hypF PMID:24561554; IPI with hypF PMID:26186649; 1 more
- hypF: enables, IPI with hypE PMID:15291820; IPI with hypE PMID:24561554; IPI with hypE PMID:26186649
- ibaG: enables, IPI with grxD PMID:27951647
- ibpA: enables, IPI with ibpB PMID:15690043; IPI with ibpB PMID:22139842; IPI with UniProtKB:P0A6Y6 PMID:22832197
- ibpB: enables, IPI with ibpA PMID:15690043; IPI with ibpA PMID:22139842; IPI with dnaK PMID:22832197
- icd: enables, IPI with aceK PMID:20505668; IPI with aceK PMID:24561554
- iclR: enables, IPI with rfaD PMID:15690043
- idnD: enables, IPI with lpd PMID:15690043
- IF-2: enables, IPI with rplL PMID:17070545
- ileS: enables, IPI with rbsB PMID:15690043; IPI with tufA PMID:15690043; IPI with hyaD PMID:15690043; IPI with yjgL PMID:15690043; 3 more
- ilvB: enables, IPI with ilvN PMID:16606699; IPI with ilvN PMID:18193896; IPI with ilvN PMID:24561554; IPI with ilvN PMID:6360995
- ilvM: enables, IPI with UniProtKB:P0DP90 PMID:9581571
- ilvN: enables, IPI with ilvB PMID:16606699; IPI with ilvB PMID:18193896; IPI with ilvB PMID:24561554; IPI with ilvB PMID:6360995
- infA: enables, IPI with mqsA PMID:24561554
- infC (translation initiation factor IF-3): enables, IPI with rpsG PMID:15690043; IPI with rpsG PMID:16858726
- intA: enables, IPI with ebgA PMID:15690043; IPI with aceF PMID:15690043; IPI with ebgA PMID:19402753; IPI with ebgA PMID:24561554
- iraD: enables, IPI with rssB PMID:18383615; IPI with rssB PMID:25988182
- iraM: enables, IPI with rssB PMID:18383615; IPI with rssB PMID:25988182
- iraP: enables, IPI with rssB PMID:16600914; IPI with rssB PMID:24561554; IPI with rssB PMID:25988182
- iscA: enables, IPI with fdx PMID:11319236; IPI with hscA PMID:11983079; IPI with fdx PMID:24561554
- iscS: enables, IPI with iscU PMID:11972033; IPI with tusA PMID:15690043; IPI with iscU PMID:15690043; IPI with UniProtKB:P52197 PMID:16310786; 9 more
- iscU: enables, IPI with hscB PMID:10869428; IPI with hscA PMID:10869428; IPI with iscS PMID:11577100; IPI with iscS PMID:11972033; 5 more
- iscX: enables, IPI with iscS PMID:11983079; IPI with iscS PMID:16698547; IPI with iscU PMID:24810328
- ispA: enables, IPI with purT PMID:15690043; IPI with flxA PMID:15690043; IPI with purT PMID:24561554; IPI with flxA PMID:24561554
- ispB: enables, IPI with UniProtKB:O13851 PMID:20051244; IPI with UniProtKB:O43091 PMID:20051244
- ispE: enables, IPI with glmS PMID:15690043
- ispF: enables, IPI with rfaD PMID:15690043
- ispG: enables, IPI with ecpB PMID:16606699; IPI with ecpB PMID:24561554
- kbaY: enables, IPI with rplL PMID:15690043
- kdgR: enables, IPI with yebV PMID:24561554
- kdpA: enables, IPI with kdpB, kdpC PMID:28636601
- kdpB (K(+) transporting P-type ATPase subunit KdpB): enables, IPI with kdpC PMID:21711450; IPI with kdpA PMID:28636601
- kdpC (K(+) transporting P-type ATPase subunit KdpC): enables, IPI with kdpB PMID:21711450; IPI with kdpA PMID:28636601
- kdpD: enables, IPI with uspC PMID:19101563; IPI with kdpE PMID:19400808; IPI with kdpE, ptsN PMID:19400808; IPI with ptsN PMID:19400808; 4 more
- kdpE: enables, IPI with rstA PMID:18631241; IPI with kdpD PMID:19400808; IPI with kdpD PMID:24561554; IPI with kdpD PMID:28097817
- kdsB: enables, IPI with tufA PMID:15690043; IPI with nemR PMID:15690043; IPI with rutR PMID:24561554; IPI with nemR PMID:24561554
- kduI: enables, IPI with ppa PMID:21664227
- kefC: enables, IPI with kefF PMID:19523906
- kefF (regulator of KefC-mediated potassium transport and quinone oxidoreductase): enables, IPI with kefC PMID:19523906
- lacY (lactose permease): enables, IPI with crr PMID:16453452
- lamB: enables, IPI with secA PMID:18022369
- lapA: enables, IPI with yhcB PMID:27335665; IPI with yhcB PMID:33895137
- lapB (lipopolysaccharide assembly protein B): enables, IPI with lapC PMID:33260377; IPI with yhcB PMID:36077106
- lapC: enables, IPI with lapB PMID:33260377
- ldcC (lysine decarboxylase 2): enables, IPI with cadA PMID:15690043
- ldtA: enables, IPI with pheS PMID:15690043; IPI with pheS PMID:24561554
- ldtD: enables, IPI with mrcB PMID:30723128; IPI with mrcB, dacA PMID:31015395
- lepA: enables, IPI with zntB PMID:15690043; IPI with zntB PMID:19402753; IPI with zntB PMID:24561554
- leuC (3-isopropylmalate dehydratase subunit LeuC): enables, IPI with leuD PMID:24561554
- leuD (3-isopropylmalate dehydratase subunit LeuD): enables, IPI with leuC PMID:24561554
- leuS: enables, IPI with ligA PMID:15690043; IPI with htrE PMID:15690043; IPI with ligA PMID:24561554; IPI with htrE PMID:24561554
- lexA: enables, IPI with rpsE PMID:15690043; IPI with recA PMID:36598938
- lhgD: enables, IPI with ppiC PMID:15690043; IPI with ppiC PMID:24561554
- ligA: enables, IPI with leuS PMID:15690043; IPI with leuS PMID:24561554
- lipA (lipoyl synthase): enables, IPI with aceF, sucB PMID:21209092; IPI with nfuA PMID:29051382
- lipB: enables, IPI with aceF, sucB PMID:21209092
- lnt: enables, IPI with pykA PMID:15690043; IPI with pykA PMID:24561554
- loiP: enables, IPI with ydiB PMID:15690043; IPI with bepA PMID:22491786
- lolA: enables, IPI with pal PMID:19307584; IPI with lolC PMID:19307584; IPI with lolB PMID:19307584; IPI with pal PMID:23187171; 3 more
- lolB: enables, IPI with pal PMID:19307584; IPI with lolA PMID:19307584; IPI with pal PMID:19716823
- lolC (lipoprotein release complex - inner membrane subunit): enables, IPI with lolA PMID:19307584; IPI with lolA PMID:30012603; IPI with lolA PMID:33782615
- lolE: enables, IPI with pal PMID:23187171
- lon (Lon protease): enables, IPI with rplI PMID:15690043; IPI with rplI PMID:19402753; IPI with torA PMID:24211448
- lpd: enables, IPI with uvrD PMID:15690043; IPI with ybaK PMID:15690043; IPI with sucB PMID:15690043; IPI with idnD PMID:15690043; 7 more
- lpoA: enables, IPI with hycG PMID:15690043; IPI with fadJ PMID:16606699; IPI with mrcA PMID:21183073; IPI with mrcA PMID:21183074
- lpoB (outer membrane lipoprotein - activator of MrcB activity): enables, IPI with mrcB PMID:21183073; IPI with mrcB PMID:21183074
- lpp (murein lipoprotein): enables, IPI with tonB PMID:17483231; IPI with tonB PMID:17965155; IPI with osmY PMID:21697552; IPI with ompA PMID:3013869
- lptA: enables, IPI with lptC PMID:21169485; IPI with lptC PMID:22668317; IPI with lptD PMID:22668317; IPI with lptD PMID:29176613
- lptB: enables, IPI with lptG, lptF PMID:27795402
- lptC: enables, IPI with lptA PMID:21169485; IPI with lptA PMID:22668317; IPI with lptG, lptF PMID:30894744
- lptD: enables, IPI with lptE PMID:16861298; IPI with lptE PMID:20203010; IPI with lptE PMID:21257904; IPI with lptE PMID:22668317; 4 more
- lptE: enables, IPI with lptD PMID:16861298; IPI with lptD PMID:20203010; IPI with lptD PMID:21257904; IPI with lptD PMID:22668317; 1 more
- lptF: enables, IPI with lptB PMID:27795402; IPI with lptG, lptC PMID:30894744
- lptG: enables, IPI with lptB PMID:27795402; IPI with lptC, lptF PMID:30894744
- lptM: enables, IPI with lptE, lptD PMID:37821449
- lpxB: enables, IPI with tufA PMID:15690043; IPI with glpD PMID:8982270
- lpxD: enables, IPI with npr PMID:21605551
- lrp: enables, IPI with rnk PMID:24561554
- lsrK: enables, IPI with ptsH PMID:29868643
- luxS: enables, IPI with dnaK PMID:15690043
- lysA: enables, IPI with cpxR PMID:15690043; IPI with cpxR PMID:19402753; IPI with cpxR PMID:24561554
- lysP: enables, IPI with cadC PMID:18086202; IPI with cadC PMID:29176613
- lysS: enables, IPI with hypC PMID:15690043; IPI with uup PMID:15690043; IPI with hypC PMID:19402753
- macA: enables, IPI with tolC PMID:18955484; IPI with tolC, macB PMID:18955484; IPI with macB PMID:18955484; IPI with tolC PMID:19805313; 3 more
- macB: enables, IPI with macA PMID:17214741; IPI with macA PMID:18955484; IPI with macA PMID:28504659
- malE: enables, IPI with malF PMID:18033289; IPI with malF (occurs in protein-containing complex; occurs in plasma membrane) PMID:18033289; IPI with malG PMID:18033289; IPI with groL PMID:18394994; 3 more
- malF (maltose ABC transporter membrane subunit MalF): enables, IPI with malE PMID:18033289; IPI with malE (occurs in protein-containing complex; occurs in plasma membrane) PMID:18033289; IPI with malG PMID:18033289; IPI with malK PMID:18033289; 8 more
- malG: enables, IPI with malF PMID:18033289; IPI with malF PMID:2026607; IPI with malF PMID:21825153; IPI with malF PMID:23770568; 1 more
- malK: enables, IPI with malF PMID:10809785; IPI with malG PMID:10809785; IPI with malF PMID:2026607; IPI with crr PMID:23821551
- malT: enables, IPI with aes PMID:11867639; IPI with dnaJ PMID:15690043; IPI with fixB PMID:15690043; IPI with rlmN PMID:15690043; 7 more
- malX (PTS enzyme IIBC component MalX): enables, IPI with pykA PMID:15690043; IPI with pykA PMID:24561554
- malY: enables, IPI with malT PMID:10698925; IPI with malT PMID:37582800
- manA: enables, IPI with minC PMID:15690043; IPI with minC PMID:19402753; IPI with minC PMID:24561554
- manX: enables, IPI with cytR PMID:16606699
- matP: enables, IPI with zapB PMID:22580828; IPI with mukB PMID:26818444
- mazE: enables, IPI with mazF PMID:27026704
- mazF: enables, IPI with mazE PMID:8650219
- mazG: enables, IPI with era PMID:12218018; IPI with groL PMID:15690043; IPI with elaB PMID:15690043
- mcbR: enables, IPI with rplC PMID:15690043
- mcrB: enables, IPI with nnr PMID:15690043; IPI with nnr PMID:19402753; IPI with mcrC PMID:31296862
- mcrC (Type IV methyl-directed restriction enzyme EcoKMcrBC subunit): enables, IPI with mcrB PMID:31296862
- mdtB: enables, IPI with mdtC PMID:20038594; IPI with mdtC PMID:29176613
- mdtC: enables, IPI with mdtB PMID:20038594; IPI with mdtB PMID:29176613
- mdtO: enables, IPI with pheT PMID:15690043; IPI with pheT PMID:24561554; IPI with dgcJ PMID:24561554
- melA: enables, IPI with aes PMID:12374803
- melB: enables, IPI with crr PMID:25296751
- menB: enables, IPI with rfaD PMID:15690043
- mepM: enables, IPI with mepS PMID:32009249
- mepS: enables, IPI with nlpI PMID:26283368; IPI with mrcA, mepM PMID:32009249
- metE: enables, IPI with uvrD PMID:16606699; IPI with uvrD PMID:24561554
- metG: enables, IPI with rplB PMID:16606699; IPI with rplB PMID:24561554
- metH (cobalamin-dependent methionine synthase): enables, IPI with fldA PMID:8993326
- metI (L-methionine/D-methionine ABC transporter membrane subunit): enables, IPI with metN PMID:18621668; IPI with metN PMID:20173761; IPI with metN PMID:22095702
- metJ: enables, IPI with nusA PMID:15690043; IPI with nusA PMID:19402753
- metK: enables, IPI with groL PMID:16606699; IPI with groL PMID:18418386
- metN: enables, IPI with mntR PMID:15690043; IPI with hycG PMID:15690043; IPI with nanY PMID:15690043; IPI with metI PMID:18621668; 7 more
- metQ: enables, IPI with araG PMID:15690043; IPI with araG PMID:24561554
- mfd: enables, IPI with uvrA PMID:22331906
- mgrB: enables, IPI with phoQ, mgrB PMID:20041203
- mgtA: enables, IPI with mgtS PMID:28512220
- mgtS: enables, IPI with mgtA PMID:28512220; IPI with pitA PMID:30276893
- mhpE: enables, IPI with mhpF PMID:16782065
- mhpF: enables, IPI with mhpE PMID:16782065
- miaB: enables, IPI with grxD, nfuA PMID:23543739
- minC: enables, IPI with dicB PMID:12003935; IPI with manA PMID:15690043; IPI with minD PMID:17242352; IPI with manA PMID:19402753; 7 more
- minD: enables, IDA PMID:12486056; IPI with minE PMID:12897015; IPI with minC PMID:17242352; IPI with minC PMID:19415799; 7 more
- minE: enables, IPI with minD PMID:12897015; IPI with minD PMID:21816275
- mlaA: enables, IPI with ompF PMID:26314242; IPI with ompC PMID:26314242; IPI with ompF PMID:28388411
